Organism: Homo sapiens
Source: ChIP-Atlas target genes
Method: ChIP-seq peaks within 1 kb of the transcription start site, averaged over public experiments; at most 1,000 genes are listed

Genes ranked by mean peak score (1000):
SRSF6 PFDN4 GTF2IRD2B OGFOD2 ANKRD13D TM9SF4 SFSWAP IFT81 SRSF5 DSN1 GPATCH2L GOLGA3 TUBGCP3 FCSK VAPB EPC2 EPC1 TPD52L2 PCIF1 CHURC1-FNTB CHURC1 NBPF1 DAZAP2 SNRNP35 TRA2B
ZNF24 TUBA1B KMT5B BRAF SLC35H1 TCF25 KANSL1 ZCCHC8 EP300 ZFP1 MAPK1IP1L ZC3H6 EIF1 SPATA2 LRP6 BCL2L1 YWHAB RFXANK BORCS8 ZC3H11A MMP24OS MMP24-AS1-EDEM2 LUC7L2 HEXIM2 EXO1
TRMT61A SS18L1 PSMA7 TAF4 VTI1B INSIG1 USP48 RBM4B PPIA CHPF2 PAIP2 USP22 NCOA6 INO80 COQ7 NSUN4 RSRP1 DYNC2I2 CSDE1 RDH11 ZNF335 RAB11B MPHOSPH6 RBM33 KAT5
ST7L CAPZA1 THAP4 ATG4B ZNF397 SCAF8 ZFP64 GABPB2 TNPO3 TANK KEAP1 MDM2 FNIP1 UBE3B LOC389831 PTGES3 CHMP4B RPN2 RABGGTA MROH8 TMEM260 TCEA2 COQ8A STXBP3 MARCHF7
S100A13 CHTOP NAA25 UNC79 BTBD7 FMC1-LUC7L2 FMC1 SRSF9 DYNLL1 PSMC1 DUSP3 CUL3 ERCC6L2 INTS3 KDM2A FUBP3 FAM53C CDC25C RAB1B HECTD2 PALS1 EIF5 SLC35B1 TASOR HSP90AA1
WDR81 CPT2 IFT70A CHMP3 ZNF248 SS18 BLCAP YIF1A TPT1 TMED8 SAMD15 ARL2 USF3 SRSF4 ARPC3 GTF3C4 DDX31 THAP11 ATG101 DDX59 ASAH1 SDR39U1 MLH3 GTF2I PIGO
TSPAN31 FADD PPP4R3A PPP2R5C PPP1CA PPM1A EIF4B RHBDD3 GOLGA5 EWSR1 MED16 HMGN2 FBXO8 CEP44 SLX1B SLX1A PSAP OMA1 DAB1 BOLA2-SMG1P6 BOLA2B BOLA2 TMED10 PDXDC1 SRCAP
LOC730183 WASL DDX17 ZNF768 SVBP ERMAP GMPPA SETD1A CCDC71L NDUFA8 MORN5 PNRC1 GLYCTK TUBA1A BRAT1 UFD1 EIF3B EIF1AD CDC45 BANF1 ZNF143 SMARCE1 RCOR1 RAB5B PSMG2
SLC71A1 HEATR3 CEP76 PSENEN DMWD DARS1 RAPGEF6 NUDT7 B3GALT1 RAE1 TEDC1 ZNF425 ZNF398 FNTB RLF DTX3 SPG11 RFX3 PPP2CA TMEM258 MAP3K2 FEN1 LMBR1 DUS3L RPS26
TMBIM4 RPL6 MAK16 RPS27L WDR6 RBM26 NARF MMADHC CASP2 SLC35E2B STRN NELFCD RALGAPB RBM12 CPNE1 SPRYD3 ANAPC7 COQ10B FRAT1 TRIQK RIN1 RABEP2 SKP1 STMP1 PLA2G6
MST1 GDF5 CEP250 CAMSAP2 MAD2L1BP KMT2D SART1 NR1H2 SERF2 DCAF5 UROS MYL12B MORF4L1 BCCIP ACTR10 IKZF4 ZKSCAN1 YTHDF3 REXO1 UBE2Z MATR3 FAM227A CBY1 ZMYM4 YLPM1
TTPAL KNTC1 SERINC3 KAZALD1 MED10 CC2D1B ACYP2 EIF2S2 CYREN AFG1L TUBA1C TCF3 C19orf48P NFYC UBN2 TGFBR2 FEZ2 B3GNT9 IFT70B TRIP11 MED13 ZNF543 IREB2 MKLN1 CTDSP2
SYMPK MARK3 KDM3A CD58 RMI1 NCOA3 MOCS3 HNRNPK DPM1 CTDSPL2 ATXN7L2 PAXIP1 ZNF84 AGBL3 GABPA ATP5PF AKT1S1 SHBG SAT2 GANAB TRIP6 CIPC GTPBP2 COMMD1 CCT4
ZNHIT1 PLOD3 WDFY1 NRDE2 TMED1 NUCKS1 MOV10 MRPL1 PCID2 NUP205 IQGAP1 CUL4A SHROOM1 COMMD6 AHI1 ZNF22 PPP6R3 NRL FNBP4 DCAF11 ZYX ERGIC3 SLC9A8 POMT2 GSTZ1
RBM5 PPP5D1P CALM3 TTC8 SLC38A2 MBD3 ARL1 LENG1 UPF3A CTNNA1 RBM22 BUB3 SLC25A13 RPL7 RDH10 TRAPPC5 MAN2C1 CCNT1 SARAF TIGD1 TICAM2 RAD23B EIF4E2 CSTF2T NUDCD3
BPTF EIF5A VAPA TAF13 PREPL CAMKMT TPI1 PIGC PCMTD2 CDCA7L ATXN3 LRRC37A3 LRP2BP IRF9 ANKRD37 LOC390877 ITCH GTF2F1 PNMA1 YEATS4 MPC2 DIDO1 DCAF6 RAP1GDS1 ATF2
TMEM141 SLC37A3 RAD51 PDRG1 NDUFB4 MEPCE FZR1 CCNI ARF3 PTGES2 USP40 STX2 GSTO1 RELA ZC3H7A MYL12A SCAND1 UTP4 UCHL3 TRRAP PTPN11 PPIG NPEPPS EIF1B DERPC
CHTF8 CCNL1 PRKAG1 ZNF786 ZNF384 SNX6 RPF2 PKIA PACS2 ZNF579 PRMT2 TRIM52 TAX1BP3 EMC6 CLK2 NUDT8 NOTCH2 FOXO3B EIF3A CDC42BPB ZDHHC6 VTI1A PHC3 PABPN1 ACYP1
ABL1 LDHA HMGCL GMFB DYNC1LI1 ASH2L ATXN2 UCKL1 CEP41 UBE3A RAD9A PDK1 MVK HMGCR BAZ2A ACCS YPEL5 S100A11 ZNF653 EXOSC8 ALG5 ARPC2 TP53RK MRPL53 DNAJA1
APTX RNF10 PRRC2C ACTB FLCN COX8A CNIH1 ZCWPW1 PTPN23 FBXL3 EIF2S1 DHPS CORO1B ATP6V1D VDAC2 TIMM22 SREBF2 NRXN2 HIPK3 ZNF672 ZNF48 DPH6 BRF1 RXYLT1 NCDN
KIAA0319L USF2 RAF1 DRC8 ACTR8 SLFN12 B4GALT5 TMUB2 SCAF11 PRDM15 RPS5 GMEB1 COPG1 SUB1 RRP9 RALY PDCL PARP3 TAOK1 SP1 MIB2 WASHC3 TIMM13 RBM12B KLC1
GPD2 DSE C1QTNF6 STAM2 KHDRBS1 SECISBP2L EXOC5 AP5M1 ZNF654 ZC2HC1C SND1 RPL27A GART CGGBP1 CCDC7 SHPK CTNS AURKAIP1 TP53INP2 SSBP2 REEP3 JMJD1C HNRNPU FDPS EIF4A1
AGTRAP LMAN2 ADI1 PCBP1 FUCA2 ZNF621 RAD23A CHKB THEM6 HNRNPH1 HERC6 SLC35B4 PRKAA1 NT5DC3 SMARCC1 PTBP1 PPP1CC MAP1LC3B FBXO31 CENPN ARNT ZNF785 ANKAR SNX17 SHMT2
EIF2B4 DPP3 TSLIG2 ALDOA PRPSAP1 LOC100289561 CETN3 FAM149B1 ECD DNAJB2 CNOT2 LOC730098 ARFGAP1 ADNP ZNF862 ZGPAT UPF2 TIMM17A PWWP2A MYL5 CALM2 ATP5ME ARFRP1 UBE2Q1 LARP4B
CHD1 ZBTB4 TSPYL1 RNF121 MYH7B LOC100133315 HYAL2 GSS CARNMT1 LACC1 CCDC122 ZNF770 TEX22 ATE1 ADRM1 PPP1R13L POLR1G GOLGA1 EIF4A2 KIF5B DDX50 ARFGEF1 UFSP2 RTCA RNPC3
SOX6 RAB28 PYGO2 PAPOLA MANBAL LOC101928120 C11orf58 ZFPL1 PPP5C NAPG ERCC5 CDCA5 ZNF638 KANSL2 ATF1 USP32 TARDBP PRRC2B CKS2 C14orf132 TOP1 KAT7 DDX60 TPP2 TBK1
CLK1 AP2S1 POLR2C IST1 OCIAD1 CLDND1 SUGP2 NFIC CTF1 CTCF ARMC6 UGP2 PRKAB1 PPIF MTHFR CLCN6 GTF2A1 GMEB2 BCDIN3D ALDH3A2 FANCL AFF4 PCGF3 CAPNS1 TRIM9
ZNF7 ZNF12 MIF GALNT11 TMEM63B PLEKHG4 NDUFB1 NDE1 MRPL14 MARF1 CPSF2 ABI1 TIAL1 MMAA BANP RAB5A PGGT1B EFHB TMEM80 SENP7 NBN GRIP1 DEAF1 TRIP12 PCNX4
MRPS7 GOLPH3 GGA3 FBXO36 DCTN1 TLK1 DDX1 C14orf119 ALG13 ACIN1 USO1 HSPB1 HLCS HCFC2 GLT8D2 DCTN2 TMEM254 PUS1 MAFB ASXL1 TSC1 TFCP2 RALA MCRS1 GFI1B
COMMD10 C16orf46 ZNF865 TNKS TEN1 TBC1D14 SGPL1 RUFY3 PRKAR1A MLF2 KIRREL1 FAM219B ENTPD5 C9orf40 CFAP418 BBOF1 ACOX1 RHBDD1 PSMB10 NICN1 ANKRD10 VAV2 TM9SF3 RALB RAB3GAP2
LATS1 XXYLT1 ASH1L SMC3 PRDX3 EZH2 ERGIC2 DHCR7 WDR45B TRUB2 PSMD1 COQ4 BIRC6 WSB1 TRMO THUMPD1 RPN1 PTRHD1 LSM14B CENPO CANX ZNF414 EFCAB13 YJU2B ARHGEF10
TCP11L1 SLC41A2 JAGN1 COG7 ZNF292 VPS29 UQCC1 STX17 RAD9B NRAS CERS5 FRS2 BCL7B ZNF791 ZNF490 TBC1D5 SENP1 PPP2CB POM121C PFKM USP15 HERC4 GOSR2 ANP32B SUZ12
PAF1 FOXN2 ESYT2 ZNF207 RBM43 ETAA1 C11orf24 ALKBH7 UFL1 CASD1 BRWD1 BCKDK RAB13 R3HCC1L NID2 H3-3B EXOC4 ARHGAP22 TSLIG1 TTI1 STAT2 RPRD1B RBBP4 MTMR3 POFUT4
CNOT3 WDR37 STX4 ROBO1 MPI KCTD11 HDLBP FAM162A CLN3 MIX23 ZNF408 SLC2A4RG MIEN1 GNB2 FBXW8 ARHGAP1 TBL2 SEC61G DYNC1LI2 CRB1 ZNF134 SLC35A1 PRDM11 NCSTN MORC2
ESR2 COPA CLK4 CCDC91 ATXN2L UQCRFS1 TMBIM6 DYNLT2 SF3B1 SCYL1 SCAF1 RRAS PSMC3 POLD4 GPR107 ERMARD DNAJC5 CDC42 TVP23B TM9SF1 MKRN1 HHAT DRAM1 CAPZB ARFGEF2
UBXN4 TXNIP TMPPE RNH1 GLB1 FBXO7 COX7C CAPZA2 VPS39 UBQLN1 PRPF40A NVL MSL2 ARL6IP6 WWTR1 SUGP1 SIAH1 MAU2 FNDC3B EIF2AK1 DNAJC13 CASP7 BCAS2 SYNRG P4HB
IFI27L1 DNAJC18 DDX24 CTSO TEX264 ZSCAN5A XPOT USP19 TMEM242 ORC4 METTL1 MBD5 LAMTOR5 GALE FGGY EEF1AKMT3 WDR20 RCE1 DRAP1 C11orf68 ZFR ZBTB37 YRDC GPX1 C1orf122
APOL6 ZNF25 RAC1 NOP58 KIF3B DENND4B CBFA2T2 TAF9 RAD17 PIGV PDSS1 AK6 ADD3 ABTB1 YTHDC1 ST7 SLC25A36 ZFAND1 USP47 RCC1L MRTO4 EMC1 BTBD1 YY1 YBX3
VCP PLEKHA1 KLF7 ZBTB20 PHTF1 PCTP PARP9 DTX3L DPY19L3 SMC2 SCO2 GSK3B CHD9 ZNF624 PCNX1 GBE1 FASTKD2 COMMD5 TCTA RHOA MPHOSPH10 MKRN3 MIA2 MCL1 MCEE
GPBP1 CTNNB1 ZBTB43 NUP85 LANCL2 INTS10 DPP8 DICER1 TXN2 NDUFA10 CDC73 ZKSCAN2 WDR13 RAB7A PAN2 PREP NUDT13 DYNC1I2 DNAJC14 CHKA AP1S1 TPCN2 RBM14-RBM4 RBM14 PNISR

Factor: MGMT (O-6-methylguanine-DNA methyltransferase)
